MYH2 (Homo sapiens): relations recorded in curated interaction databases

MYH2 interacts with ABTB2 (BioGRID) [PMID 33961781]; ACTN1 (BioGRID) [PMID 26344197]; ACTN2 (BioGRID) [PMID 26344197]; ACTN4 (BioGRID) [PMID 26344197]; AGR2 (HPRD) [PMID 15013951]; AHSA1 (BioGRID) [PMID 26693507]; AMPD1 (HPRD) [PMID 9730972]; ATG101 (IntAct/BioGRID) [PMID 20562859]; ATP1B3 (BioGRID) [PMID 26344197]; AXL (IntAct/BioGRID) [PMID 32707033]; BTF3 (BioGRID) [PMID 33644029]; CBL (BioGRID) [PMID 22509030]; CCDC69 (BioGRID) [PMID 33961781]; CDK3 (BioGRID) [PMID 36736316]; CFTR (IntAct/BioGRID) [PMID 26618866]; DGKD (HPRD) [PMID 10082674]; DUX4L9 (IntAct/BioGRID) [PMID 26816005]; ERP27 (BioGRID) [PMID 33961781]; H2BC9 (IntAct/BioGRID) [PMID 30021884]; HDAC1 (BioGRID) [PMID 33961781]; HIF1A (IntAct/BioGRID) [PMID 28514442, 33961781]; HSPB8 (IntAct/BioGRID) [PMID 32707033]; IFIT3 (IntAct/BioGRID) [PMID 30833792]; IQGAP3 (BioGRID) [PMID 26344197]; KRT40 (BioGRID) [PMID 33961781].
MYH2 interacts with LATS1 (BioGRID) [PMID 33961781]; LRRC39 (IntAct) [PMID 20847312]; LRRK2 (IntAct) [PMID 31046837]; MAPT (IntAct) [PMID 35063084]; MCM2 (BioGRID) [PMID 25963833]; MECOM (BioGRID) [PMID 33961781]; NR3C1 (BioGRID) [PMID 31182584]; PDE2A (BioGRID) [PMID 33087821]; PRKACB (IntAct/BioGRID) [PMID 32707033]; PRKAG2 (IntAct/BioGRID) [PMID 32707033]; PRKCE (HPRD) [PMID 11897493]; PTBP3 (IntAct) [PMID 22575643]; PTK2B (HPRD) [PMID 10082674]; RSPH6A (BioGRID) [PMID 33961781]; S100A4 (HPRD) [PMID 12756252]; SLC39A3 (BioGRID) [PMID 33961781]; SLFN11 (BioGRID) [PMID 33536335]; SNRK (IntAct/BioGRID) [PMID 32707033]; STK3 (BioGRID) [PMID 36736316]; STK4 (BioGRID) [PMID 36736316]; SVIL (BioGRID) [PMID 12202484]; TLE3 (IntAct/BioGRID) [PMID 28514442, 33961781]; TPM1 (BioGRID) [PMID 26344197]; TRIM37 (BioGRID) [PMID 33194618]; TSPAN33 (BioGRID) [PMID 33961781].
MYH2 interacts with UBAC1 (IntAct/BioGRID) [PMID 17353931]; USP15 (IntAct/BioGRID) [PMID 19615732]; YWHAQ (BioGRID) [PMID 20618440]; YWHAZ (IntAct) [PMID 20618440].